# COBLL1 (cordon-bleu WH2 repeat protein like 1)

Organism: Homo sapiens
Source: TransmiR v3, ChIP-seq

Level 2: binding at a promoter supported by high-throughput data (2):
hsa-mir-4485, hsa-mir-4461
